# EGFR (epidermal growth factor receptor)

Organism: Homo sapiens
Source: KEA3, The Kinase Library library
Content: substrates predicted from peptide-array kinase motifs

Predicted substrates (81):
AHNAK, ANXA1, APC, ARAP1, ARAP3, ARHGAP35, ARHGAP5, ARHGEF2, ARHGEF40, ARHGEF6, ARID4B, BAP1, BLNK, CD22, CEP43, CKAP4, DDX41, DPF2, DYNC1LI1, EAPP, EMD, EPB41L2, EPHA7, ERBB3, ERBB4,
FAM107B, FLT3, GAB3, GCSAM, GHR, GPATCH11, GTF2I, HCLS1, HNRNPR, IPO8, IRS4, KCTD12, KIF11, KLC2, KNL1, LARP1, LAT, LAT2, LAX1, LRBA, LYN, MARVELD3, MCC, NAALADL2, NEDD9,
NMT1, NYAP2, PDCD5, PDGFRA, PDGFRB, PELP1, PIK3AP1, POLR1A, PTK2, PTK2B, RBM6, SCARF1, SF3B2, SH2D1B, SH2D2A, SHC4, SKAP1, SKAP2, SLITRK6, SNCB, SRC, SUV39H1, SYNE2, TACC3, TANC2,
THEMIS2, TRIOBP, VAV1, VIPAS39, YES1, ZFYVE16
